# LINC00635

Organism: Homo sapiens
Source: Enrichr library lncHUB lncRNA Co-Expression
Set type: genes whose expression correlates most with the named gene across public RNA-seq samples
Resource: https://amp.pharm.mssm.edu/lnchub/

Genes (100):
TPK1, RAI2, SLC25A30, FXYD2, ABCB1, ACAT1, CYREN, HNF1B, CYS1, CHCHD10, PKHD1, SCIN, ANKRD2, SULT1C4, TNFSF12-TNFSF13, DOK5, PREPL, GRAMD1C, EVC, PDZK1, LYG1, ZNF503, ITM2B, PTH2R, SLC39A13,
CLTRN, ZDHHC23, TMEM140, FAHD1, KCTD16, PAX2, LRRN4, GSTK1, VPS37D, ATP6V0C, HOGA1, BIVM, SLCO4C1, HOXD3, SLC22A2, WWC1, SIRT5, GALNT11, OGDHL, TMEM139, TSPAN33, MT1G, TRABD2B, PARP3, CLCN5,
IFT22, CCDC146, GPRC5C, FIGNL2, SMTNL2, PPP2R3A, PDZK1IP1, NIT2, GLIS2, RHEX, EMX1, CREB5, GALNT14, BEND7, ITGB8, AIFM1, FXYD6-FXYD2, SPTLC3, HAVCR1, SLC2A9, DYNC2LI1, BICC1, CDH6, CCDC198, BICDL1,
COQ9, CNDP2, HIBADH, EMX2, CRYAB, TNFSF13, LIAT1, LACTB2, UQCRC2, PPARGC1A, PLEKHH2, MMP24, CTSC, CISD1, KCP, PCDHB1, NPR1, HOXD4, IMPA2, FLRT3, KAAG1, SLC3A1, ACAD10, SNX29, CCDC148
